Organism: Homo sapiens
Source: miEAA, miRWalk GO mature

microRNAs (63):
- hsa-miR-218-5p
- hsa-miR-302d-3p
- hsa-miR-122-5p
- hsa-miR-372-3p
- hsa-miR-15b-5p
- hsa-miR-17-5p
- hsa-miR-34b-5p
- hsa-miR-195-5p
- hsa-miR-378a-3p
- hsa-miR-520h
- hsa-miR-107
- hsa-miR-103a-3p
- hsa-let-7e-5p
- hsa-miR-30a-5p
- hsa-miR-29c-3p
- hsa-miR-26b-5p
- hsa-miR-21-5p
- hsa-miR-9-5p
- hsa-miR-93-5p
- hsa-miR-106a-5p
- hsa-miR-134-5p
- hsa-miR-181a-5p
- hsa-miR-192-5p
- hsa-miR-335-5p
- hsa-let-7e
- hsa-miR-15a-5p
- hsa-miR-147a
- hsa-miR-29a-3p
- hsa-miR-98-5p
- hsa-miR-205-5p
- hsa-miR-373-3p
- hsa-miR-132-3p
- hsa-miR-155-5p
- hsa-miR-383-5p
- hsa-miR-186-5p
- hsa-miR-148b-3p
- hsa-miR-200b-3p
- hsa-miR-145-5p
- hsa-miR-215-5p
- hsa-miR-361-5p
- hsa-miR-106b-5p
- hsa-miR-16-5p
- hsa-miR-140-5p
- hsa-miR-150-5p
- hsa-miR-504-5p
- hsa-miR-124-3p
- hsa-miR-128-3p
- hsa-miR-34a-5p
- hsa-miR-101-3p
- hsa-miR-20a-5p
- hsa-miR-126-3p
- hsa-miR-29b-3p
- hsa-miR-330-3p
- hsa-miR-20b-5p
- hsa-miR-92a-3p
- hsa-miR-1301-3p
- hsa-miR-503-5p
- hsa-miR-200c-3p
- hsa-miR-424-5p
- hsa-miR-520g-3p
- hsa-miR-34b-3p
- hsa-miR-125a-5p
- hsa-miR-133a-3p

microRNA set: GO0048018 receptor agonist activity
